Organism: Homo sapiens
Source: Harmonizome dataset HMDB Metabolites of Enzymes
Set type: metabolite
Association: protein-metabolite associations by manual literature curation
Measurement: association by literature curation

Genes (34):
- APOA1 (apolipoprotein A1)
- APOA4 (apolipoprotein A4)
- APOA5 (apolipoprotein A5)
- APOB (apolipoprotein B)
- APOC3 (apolipoprotein C3)
- APOE (apolipoprotein E)
- CD36 (CD36 molecule (CD36 blood group))
- CEL (carboxyl ester lipase)
- CES1 (carboxylesterase 1)
- CETP (cholesteryl ester transfer protein)
- CPT1A (carnitine palmitoyltransferase 1A)
- CPT1B (carnitine palmitoyltransferase 1B)
- CPT2 (carnitine palmitoyltransferase 2)
- DGAT1 (diacylglycerol O-acyltransferase 1)
- DGAT2 (diacylglycerol O-acyltransferase 2)
- LIPA (lipase A, lysosomal acid type)
- LIPC (lipase C, hepatic type)
- LIPE (lipase E, hormone sensitive type)
- LIPF (lipase F, gastric type)
- LIPG (lipase G, endothelial type)
- LPL (lipoprotein lipase)
- MGLL (monoglyceride lipase)
- MOGAT1 (monoacylglycerol O-acyltransferase 1)
- MOGAT2 (monoacylglycerol O-acyltransferase 2)
- MOGAT3 (monoacylglycerol O-acyltransferase 3)
- MTTP (microsomal triglyceride transfer protein)
- P4HB (prolyl 4-hydroxylase subunit beta)
- PLB1 (phospholipase B1)
- PNLIP (pancreatic lipase)
- PNLIPRP1 (pancreatic lipase related protein 1)
- PNLIPRP2 (pancreatic lipase related protein 2 (gene/pseudogene))
- PNPLA3 (patatin like domain 3, 1-acylglycerol-3-phosphate O-acyltransferase)
- PNPLA4 (patatin like domain 4, phospholipase and triacylglycerol lipase)
- SLC27A1 (solute carrier family 27 member 1)

Set: TG(22:1(13Z)/18:2(9Z,12Z)/22:1(13Z))
Link: http://www.hmdb.ca/metabolites/HMDB51663
